Pentobarbital
Homo sapiens, Harmonizome dataset DrugBank Drug Targets

A member of the class of barbiturates, the structure of which is that of barbituric acid substituted at C-5 by ethyl and sec-pentyl groups. (Chemical Entities of Biological Interest Ontology, CHEBI_7983)

Link: http://www.drugbank.ca/drugs/DB00312
Set type: drug
Association: protein-drug associations by manual literature curation
Measurement: association by literature curation

Genes (30):
- GABRB3 (gamma-aminobutyric acid type A receptor subunit beta3)
- GABRE (gamma-aminobutyric acid type A receptor subunit epsilon)
- CYP2A6 (cytochrome P450 family 2 subfamily A member 6)
- GABRA1 (gamma-aminobutyric acid type A receptor subunit alpha1)
- GABRA4 (gamma-aminobutyric acid type A receptor subunit alpha4)
- GRIN3B (glutamate ionotropic receptor NMDA type subunit 3B)
- GABRP (gamma-aminobutyric acid type A receptor subunit pi)
- GABRG1 (gamma-aminobutyric acid type A receptor subunit gamma1)
- GRIN2D (glutamate ionotropic receptor NMDA type subunit 2D)
- GABRA3 (gamma-aminobutyric acid type A receptor subunit alpha3)
- CYP2C19 (cytochrome P450 family 2 subfamily C member 19)
- GRIN2B (glutamate ionotropic receptor NMDA type subunit 2B)
- GRIN1 (glutamate ionotropic receptor NMDA type subunit 1)
- GRIN2C (glutamate ionotropic receptor NMDA type subunit 2C)
- GABRD (gamma-aminobutyric acid type A receptor subunit delta)
- CHRNA4 (cholinergic receptor nicotinic alpha 4 subunit)
- GRIK2 (glutamate ionotropic receptor kainate type subunit 2)
- GABRB1 (gamma-aminobutyric acid type A receptor subunit beta1)
- GABRA6 (gamma-aminobutyric acid type A receptor subunit alpha6)
- GABRB2 (gamma-aminobutyric acid type A receptor subunit beta2)
- GRIN3A (glutamate ionotropic receptor NMDA type subunit 3A)
- GRIA2 (glutamate ionotropic receptor AMPA type subunit 2)
- GABRG2 (gamma-aminobutyric acid type A receptor subunit gamma2)
- GRIN2A (glutamate ionotropic receptor NMDA type subunit 2A)
- GABRA2 (gamma-aminobutyric acid type A receptor subunit alpha2)
- GABRQ (gamma-aminobutyric acid type A receptor subunit theta)
- GABRA5 (gamma-aminobutyric acid type A receptor subunit alpha5)
- CYP3A4 (cytochrome P450 family 3 subfamily A member 4)
- CHRNA7 (cholinergic receptor nicotinic alpha 7 subunit)
- GABRG3 (gamma-aminobutyric acid type A receptor subunit gamma3)
